Organism: Homo sapiens
Source: Enrichr library DisGeNET
Set type: genes associated with a disease
Resource: https://www.disgenet.org

Genes (86):
TAS2R38 MRC1 PAX4 KIF5B MMP15 CASP8 MLH1 CDKN1B SDHC SDHB IGF1 IGHV3-69-1 CCN3 IGHV3OR16-7 MELK AR MZB1 HPRT1 HSPA4 RASSF1 MOK MSH2 CTNNB1 TKTL1 MIR34A
IGH ENDOD1 CYP2D6 MET ESPL1 UTRN MIR200C APC TM4SF5 PTGS2 GSTM1 MIR449A PTEN CCDC6 BTRC AFP MARVELD1 SRY KLB FHL1 GADD45G LGALS3 HMOX1 RET MYC
PAX5 RIGI CDK4 RASAL1 BRAF FAS MDM2 BRCA1 LOC102723407 AKT1 BRCA2 TGFBR1 CDC20 TM4SF1 NF2 CUL1 CDKN2A CCL2 FASLG TP53 G6PD PRDM5 RTKN HOTAIR MIR372
F9 SOX17 PTCH1 GSTT1 PLAAT4 DHDDS SDHD DICER1 CHPT1 HSP90B1 MMP14

Gene list: Multiple tumors
